# negative regulation of neuron projection development

Organism: Xenopus laevis
Source: Gene Ontology annotations
Aspect: biological process
Evidence codes: ISS sequence or structural similarity

Any process that decreases the rate, frequency or extent of neuron projection development. Neuron projection development is the process whose specific outcome is the progression of a neuron projection over time, from its formation to the mature structure. A neuron projection is any process extending from a neural cell, such as axons or dendrites (collectively called neurites).

Genes annotated directly (3):
- cbfa2t2.L (CBFA2/RUNX1 translocation partner 2 L homeolog): acts upstream of or within, ISS
- lpar1.L (lysophosphatidic acid receptor 1 L homeolog): acts upstream of or within, ISS
- lpar1.S (lysophosphatidic acid receptor 1 S homeolog): acts upstream of or within, ISS

Further genes annotated to more specific terms (2):
- fgf13.L (fibroblast growth factor 13 L homeolog)
- efna1.S (ephrin A1 S homeolog)

Identifier: GO:0010977
Parent terms: is a regulation of neuron projection development; is a negative regulation of cell projection organization
Regulates: negatively regulates neuron projection development
Child terms with annotated genes: negative regulation of axonogenesis (1); negative regulation of dendritic spine morphogenesis (1)
